Set: TFAP2E
Species: Homo sapiens
Database: Harmonizome dataset JASPAR Predicted Human Transcription Factor Targets 2025
Description: transcription factor AP-2 epsilon (activating enhancer binding protein 2 epsilon).  (NCBI Entrez Gene Database, 339488)
Link: https://ncbi.nlm.nih.gov/gene/339488
Set type: transcription factor
Association: target gene-transcription factor associations predicted using known transcription factor binding site motifs
Measurement: association by computational motif search

Genes (2500):
TSPY10, CT45A8, PPP2R3B, H4C15, SUMO2, RORA, NOTCH2NLB, LY75-CD302, DOK7, NPY4R2, NPIPA2, CDAN1, CT45A7, PWWP2B, SRMS, RNF213, MFHAS1, ABR, GRID1, UBL4A, ARPC4-TTLL3, ANKRD11, SERPINF2, SYCP2, ANKRD44,
NOC2L, ZFTA, SCO2, NR2F6, SPIRE1, TMEM59L, PRR18, KAT6A, GPR153, CBFA2T3, USP32, ZNF318, LMF1, ESYT2, SLIT3, SOX8, PSMG2, SYT7, NAPB, LTBP3, MAP4K2, CYS1, FAM25G, GET4, OPN1MW3,
SPG7, INHBB, KLHL17, CLSTN1, RFLNA, NHLRC1, CHD6, SMIM10L2B, C2CD2, ZNF768, EPB41L4B, CITED4, MAP3K2, MAPK9, CERS6, CPNE2, ADGRG3, ARHGAP32, PRICKLE1, MAPK12, BEX2, STK39, CORIN, RBM15, SHISA2,
RGPD3, AMFR, TMEM271, FASN, NINJ1, MAFA, MDK, SLC38A1, TPGS1, SKI, NLRP3, FRAT2, LATS2, SCMH1, CEBPD, PNCK, CARD10, KANSL1, RPH3AL, KCNK12, FMNL3, ADCY8, SLC66A2, MELTF, WIZ,
ADCY5, MYO1E, FBH1, CRTAC1, CNN3, DESI2, PPP1R14B, BARX1, GOLT1A, SLC2A4RG, TRPV4, BEND7, SPATC1L, HRURF, TMC4, CT45A10, ARHGAP21, UNC5A, TAS1R3, TGFB1, RIMS4, LMBR1, NBPF10, PGBD5, TMEM200C,
PXDN, PPP4R1, CDK4, EML3, RANBP9, SHC2, ANKRD16, DPEP3, USP48, KCNH8, RNF217, CELSR1, ATP8B1, DNMT3A, PDZD4, WDR53, JUND, MXRA7, ITGA11, CREB3L4, SLC12A7, KLHL21, ABO, TCF24, NRARP,
C2CD4C, NANOS1, SYDE2, KDM2A, WDR59, NACC2, PER3, CHMP1A, SPATA33, LYNX1, PUS7, CPLX1, LRRC75A, GTPBP6, FNBP1, SLCO3A1, SAPCD2, RRM2B, FAM217B, UBE2Q1, PPP6R2, PARD3, PHF21B, HTR1D, INO80D,
EPOP, CDK2AP1, TMEM52, PIP4K2B, PKMYT1, LPCAT1, HCN4, ARHGAP22, METRN, ATP2A3, ANKS6, ZCCHC14, PNMA3, ZNF160, RILPL1, ACE, CHST1, SLC25A23, GAB2, NPTXR, DVL1, IQSEC1, FGF4, CEP104, WNT7B,
SACK1C, MARCKSL1, GCLM, STK24, UNC13D, VAV2, MCRIP2, SLC39A4, GIGYF1, MRPL14, TP53INP1, ALPK3, CASKIN1, MORC4, PPP1R12C, TAF4, PCSK7, NOXA1, NPPC, SOS2, ZNF367, HNF4G, CACNA1B, BACE1, ZNF362,
CDH15, PRKD2, SDC3, CDYL2, KRT17, ACTR1B, LRRC41, LGALS7B, DNLZ, NPRL3, PPAN-P2RY11, UNKL, CYTH1, CD151, RGS11, BRD1, EFS, ZNF746, COPRS, TNNI2, LONRF2, SLC30A2, ZDHHC14, INPP5A, TNNT3,
GJC2, PDE7A, SLC25A2, SH3RF1, LRP5, NOTCH3, ERLN, TMC6, METTL26, HR, KMT2D, TFRC, TWIST2, DLG5, WRAP73, MMS19, FANCA, TMEM158, PITPNA, LEFTY2, FBLN2, TMEM54, HELZ, HERC3, EPHB2,
PDZD2, FOXD2, CAMSAP1, STX1B, ST20-MTHFS, SLC2A6, CSNK2A2, COMTD1, EEIG1, RBM24, CDC25B, CENPB, PGP, ZFTRAF1, CCNI, RNF166, CTU2, RAB11FIP1, PCBP3, MSANTD2, DLGAP3, ADAMTS8, NID1, TMEM163, ANK3,
DGKE, PPM1G, NKX6-1, LHB, CHSY1, RBBP7, EFNA2, CRLF1, LILRA6, WNT4, PARD6G, EXD3, TRAM1, ENTPD2, PCDHA4, ABHD12, BRD3, LLGL1, ADORA2B, NELFA, SMIM32, LMX1B, CHRM4, DUOXA1, RCAN1,
FUOM, PRKCSH, KLF16, RIN1, INS-IGF2, SLC35B2, IQSEC2, SBK2, CMPK2, EN1, FLII, HHEX, ABTB1, LYNX1-SLURP2, TRPV3, RNF141, NFATC1, MVB12B, E2F1, RTL5, GBA2, TBC1D24, TMEM215, TCIRG1, FBXL14,
ARHGAP39, CERS1, PLXNA3, TNFRSF4, CD248, NOVA2, SCGB3A1, STX2, DYNLL1, VWCE, ING3, LEMD2, SHROOM1, CYP46A1, HEG1, FGF19, TBC1D10B, MYL11, MMP1, CLIP1, HAPLN3, CNIH2, LOXL4, MATN3, CNRIP1,
RCOR2, TOX2, SMG1, TBC1D10C, SLC49A3, LRP11, RNF122, PTPRN2, IRX4, GNG13, PPFIA1, FAM246A, INTS12, EIF4E3, ONECUT3, KCNH2, FKBP1A, SAP25, DOC2B, ATP6V1E2, PXMP2, B3GALT6, PANX2, MXD3, SFTPA2,
SLC16A11, AGMAT, NUDT18, NANOS3, RNF214, MROH1, SEPTIN1, PRDM15, BCL11A, F3, ALX3, SLC16A3, STX16, KCNG3, WIPF1, MCTP1, RNF103-CHMP3, PAXBP1, ZNF704, CATSPERZ, ABCB9, TSEN54, CREBBP, CKB, FEM1C,
MEIS3, CTAG1B, EVPL, PPP1R13B, XYLT1, WNT3A, CRYBA2, ELAVL1, TBC1D20, HNRNPC, GSC2, SOX18, NPDC1, BIRC7, GIT1, TLE7, LRIG1, SCN5A, SF1, DIP2C, KCNE5, ARPIN-AP3S2, CAMK2N1, GOLGA8M, BAZ1B,
ATG9A, ANKH, CDK17, PDXK, ANKRD9, FGFR2, TERT, ACD, SHARPIN, TUBB4A, MPST, TNFRSF13C, C1QTNF12, NPIPA8, SLC13A5, TMEM120A, CCNK, CLASP1, KCNH3, SETD3, ARVCF, FLNC, BCL9L, EEF2KMT, SUSD1,
CORO2B, ACVR1, FAM53B, TRIM6-TRIM34, CRELD1, H3C7, IRX2, SLC34A3, SRRM5, COLEC12, ABCC4, ASCL2, TANGO2, YWHAE, ANPEP, PPP1R7, TSPY8, TSPY4, TSPY9, BAD, LMTK1, LYL1, HECTD4, FZD9, WNT11,
ITPK1, IER5L, SMURF2, MOCOS, ALPP, PLIN4, SMIM29, GSTZ1, POMT2, RBMY1D, MAP4, TADA3, GPHRA, MED16, FBXW5, ZNF652, TTC7B, FLT1, DMTN, FIGNL2, ZXDA, PABPC4, SLC38A10, AMH, CUX2,
CYTH3, USF2, PLD2, ULK2, RPS6KA5, SLC16A8, ANXA11, PRPSAP1, MAMDC4, CCDC40, RTL6, ZFP41, GAL3ST3, KCNMB4, LPIN2, SH3BP4, PLEKHD1, ASAP1, DCHS1, B4GALNT1, TNFRSF25, CARD9, BHLHE23, FAM193B, BCL11B,
AUP1, SIGIRR, CYB5R3, ZDHHC18, TP73, TESC, REV1, PNMA6A, ABHD15, TEKT4, SLC52A2, RNASEH1, DMPK, NKIRAS1, TSPEAR, GATA2, RBM14-RBM4, AHNAK2, MTCH1, STAU1, COL5A1, HIPK2, SSBP2, PROB1, PPP4R3A,
FYN, ANKRD13B, RAP2A, PTGES2, IRX3, OPLAH, CBX7, RC3H1, CCZ1B, MIF4GD, CFAP46, AMIGO1, AFAP1, PPP1R16A, REXO1, PWWP2A, HOXD9, SMAD2, KDF1, NKX2-4, SPRY4, TRABD, DENND6B, MTRR, YBX2,
TSTD1, LGI3, SFTPC, RAB40B, SEC14L2, ASAP2, B3GNT7, IGFALS, CEP43, PPP1R9B, TBC1D9B, AJUBA, CLDND2, BICDL2, ATL3, NECAB2, CLTB, FAM246B, ZFPM1, MPC1, NKX6-2, IGF2BP2, FOXI3, KDSR, AP1S2,
UBTD2, AGPAT3, NUDT19, C1QL1, CIAO1, TMEM127, KCTD11, CDRT15L2, BMP7, PPDPF, GAS7, GTF3C1, NTN4, LGR4, ARL4C, CDH22, ZNFX1, ELF4, KLF3, KATNIP, HCST, PRKCA, MTA3, TMEM129, CNKSR3,
UPP2, MCM9, IFT25, RNASET2, ACSF2, AURKAIP1, SLC66A3, INPP5E, GAB3, CAMKV, NALF1, ADD1, CD58, ASPNAT, SNAP91, CTSZ, URGCP-MRPS24, RRP1B, UCN, NPTX1, GCH1, DDX54, IHH, TLE5, ADAMTS2,
TMEM229A, SH3PXD2A, PLEKHA7, MCOLN3, REPS1, CARD19, LAMA5, PSME4, VPS28, WDR1, SIX2, CYB561, MRPL38, SARAF, CEBPA, ADGRA1, MAP3K15, PLEKHA3, PHKA2, PIK3CB, GAS6, CHPF, KCNIP2, SRRD, HPS4,
RGS10, NOL9, STRN4, KCNB1, POU6F1, SYNJ1, ERICH4, PRPH2, SSH3, RAB4A-AS1, HES6, SLC6A20, EPHA1, RNASE3, GAS1, NHSL1, RTN4RL1, SEPHS1, FSTL3, TTL, PBX3, SNED1, EOGT, NDST2, SPPL2A,
PREX1, PAWR, PRR20E, INS, DTNB, GDNF, KNDC1, MTMR10, TFCP2L1, ZBTB46, KCNJ4, SLC39A13-AS1, PHLDA3, LETM1, OGDHL, LGALS9C, GINS1, NCAPD3, SAP30L, ETNK2, DUSP12, RAB11FIP2, MICALL2, SLC22A31, SPI1,
H6PD, AGO2, PRR36, DENND2A, FSCN2, PPP1R3G, WEE2, DENND11, THEM6, MAP3K10, CFAP410, TPTE2, SLC25A34, GLDN, PDS5A, ADI1, ZP4, CCDC92, CMTM4, PRDM4, KMT2B, RUFY2, CCDC71L, PITPNM3, NUDT8,
TSPAN17, CHST8, ZNF511-PRAP1, FRMD4B, FBN1, PPM1F, SLC4A7, SCUBE1, ZNF124, ELFN1, SLC29A2, DNPEP, ABCB10, UBE2S, TDRP, ANKMY1, CACNA1G, SLC16A14, ZXDC, SLC25A10, BRME1, DYNC1LI2, PROCA1, COL23A1, ZNF598,
DCUN1D2, HTRA2, TRIM52, NPC1L1, SNX22, MROH6, ZFAND5, TCAF2, FAM246C, SLC9A3, PIK3AP1, FEV, ABCA3, KALRN, NPC2, FAM110D, NECTIN4, FOXH1, PEX2, DACT2, FBXW7, SLC6A8, SHANK3, GAS2L3, COPZ2,
TMEM178B, ROGDI, WSB1, ATG16L2, JAG2, SMARCC1, TASOR, NFYB, PBX2, SORCS2, GRIK4, SOWAHC, POLD3, ZC3HAV1L, ZNF653, FGD1, B4GALNT4, PDE4C, IRF2BP1, FOXRED2, SGPP2, NOM1, JOSD1, SLC9A7, TESK1,
CMIP, OSBPL5, LAD1, RAPGEF1, ICOSLG, DGAT1, RNF223, TTC13, ARV1, GP1BB, PIEZO1, LIPT2, KIF11, IDE, CLCNKA, BAIAP2L1, CTDSPL, GTSE1, PPP1R35, UXS1, ABCA2, POC1B-GALNT4, PTF1A, MED15, ZNF513,
RALGDS, TSR3, GNPTG, SLC22A23, FGF11, MTUS1, FBXW4, PLEKHN1, TMIE, PPP1CA, VPS35, ORC6, TMED7-TICAM2, SLC12A4, PDPK1, DOCK6, WWC3, NT5C3B, LRRC4, ZDHHC23, DYNC1LI1, HSBP1L1, GRK1, SYSRN, POTEF,
LYSMD4, PDGFC, PAXIP1, PUSL1, H3C13, NKAIN2, CNOT6L, TMEM221, CNGA1, DIRAS1, ANO9, NBPF14, CACNA2D3, ATP9A, CSTB, PFKL, TRANK1, NADK2, AKT3, BMP1, BRMS1L, NDUFAB1, MGAT4B, FBXO32, LAMTOR2,
PPP1R14A, PGGHG, LRIG3, KIF19, ARID4B, LRRK1, ORAI3, PPIC, CABP7, ADIPOR1, PEMT, CSF3R, RGS9BP, CCM2, CTNND2, GALNT9, ERICH1, CHST10, PDCD6, WNT9A, CYFIP1, IL11, DDHD1, CLPX, AIFM2,
ADAMTS17, TCEA2, XKR7, ZNF496, EHMT2, FAM9C, MESP1, KLF12, NCOA2, CAMK1, EZR, SRD5A1, NSUN2, DECR2, MNT, PIM3, EIF6, HLCS, NOL4L, DMAP1, ALS2CL, DPAGT1, COPG2, PSMA7, PKP3,
TELO2, DRC5, ZNF443, JMJD4, DCXR, COMMD7, NOTCH1, PLPPR3, ECHS1, ARHGAP17, DRAP1, IRAK1, NUDCD3, HOXB9, TRIM47, VSIG2, TCF20, PAQR5, INSYN1, SESTD1, ZG16B, ANKRD33B, TEX2, INSR, LRRC56,
SRSF12, USP25, SOX7, SLC41A1, MMAB, TH, FBXL16, SIGLEC10, FAM131B, LAMC1, CCDC33, KMT2C, ABCA5, SUSD3, CUL3, ENTPD8, CD8B2, LCORL, SLC22A3, TMSB15C, HRAS, FAM110C, JUP, HID1, WNT10A,
FAM174C, TGIF2-RAB5IF, LRRC14, PHF2, PLA2G6, FAM120B, PACS1, GAREM2, FYCO1, GSK3A, TCF15, SLC33A2, ETF1, NIN, TOX3, PKN1, MAD2L2, ATXN2, SEMA3F, METAP1, FAM135B, ESAM, APRT, FAM219A, SCX,
ADAM12, ZNF335, NMT2, BTBD1, PIKFYVE, POMC, RIMS2, PTPRS, MTMR12, STOX2, NUBP2, TLCD3A, NCOA3, ZNF236, CTAG1A, CELF5, GABRB2, FRMD1, DLGAP1, PRAG1, FBXO43, CYP26B1, FBXL15, C1QL2, GALNT15,
ARHGEF4, TARS3, PRR22, ICA1L, RASGEF1A, ZNF395, RNF157, PSMD13, SIRT3, EMILIN3, BTG3, RNF170, SAR1B, ARFRP1, RNF130, IGSF3, CHST15, C8G, NKX1-1, NAPSA, ASPG, ADCY9, SYNE3, POLR2J3, GFUS,
BAHD1, TDRD10, MTA1, CNBD2, USP12, DPF1, RETREG1, LZTS1, MKRN1, ANO8, AKAP17A, ATG4B, THAP4, SRCIN1, ZNF32, PKD1, HCFC1, KIAA1549, ZFAND2A, PYCR1, CRMP1, RPS6KA4, SAMHD1, NPTX2, MROH8,
EVA1B, PRKX, SERPINE2, TIAM1, CDC42BPA, ZNF469, GATD1, BAIAP2, TACC3, CD24, MBD3L1, AP1B1, ELOVL2, KLF14, SUN1, MOB1A, ADAM17, GSKIP, SNTA1, SYNC, NR0B1, SLC25A22, ORAI1, NPW, TMEM276-ZFTRAF1,
CC2D1A, RHPN2, TCEA3, GREB1L, MRPS26, PXDC1, MYH9, LRRN2, CYP2W1, NDUFA10, TSPAN9, SPRN, ELAVL3, FOXP4, SS18L1, TLL2, SLC9D1, MXD4, PITPNM2, TRIM33, RYK, CHCHD10, TMEM187, KLF13, GOLM1,
TSPAN31, MMP23B, C1QTNF5, COMMD3-BMI1, ARF1, CEP112, SFXN3, FAM171A1, TMEM35B, POLR2L, MUC5B, EFNB2, RILPL2, BTBD6, RAB32, ADAMTSL5, BHMT2, OPRK1, CBX6, SPAG9, PODNL1, OVCA2, RIN3, NTAN1, CIB1,
NAPRT, ZHX3, KCNH1, PLPP4, TMEM47, DPYSL3, RIBC2, POLR1D, GALNTL6, FAM86B2, FAM86B1, MAFG, H1-10, HNF1B, ERAS, CUEDC1, VCP, CCSAP, TEAD2, PAQR9, MGRN1, CCDC85C, NR4A2, CFAP97, CFAP74,
CHORDC1, ADAMTS1, TBC1D2B, SH2D7, LY6H, TMEM229B, MPP3, EMC3, MAP2K2, PKNOX1, KIF21B, RFNG, ZYX, TANC1, PLPBP, CABP2, AUTS2, ATP11A, SOBP, IL10RA, FGFR3, ZMYM5, CACNG6, DENND2D, TGM1,
USP6NL, BTBD7, NAP1L1, PPP2R2D, PYGO1, BATF3, TRAF4, SDC4, SEPTIN3, SLC6A19, FAM131C, FANK1, DHX32, CD79B, MACROD1, HCN2, MORN1, F8A3, NKX3-2, ZNF764, CBLN1, MFNG, IRF2BPL, SGSH, SHISA8,
CTAG2, FZR1, CCDC92B, SMIM39, ZNF438, PRR35, CCDC106, ANKRD40, FOXC1, LRRC74B, DNAAF3, SMARCD2, MEX3D, CDIP1, RAB20, TRAPPC14, DDN, TFAP4, MAPK3, ZBTB7A, MAP3K9, SHANK1, PRSS12, IRS2, MEF2D,
LHFPL3, SELENOO, GK5, UBAC1, VSX1, HOOK3, TMUB1, ZNF280B, FYTTD1, ZNF541, DGCR6L, CACNA2D2, PRKCQ, ZNF629, BID, CLEC14A, MRPS34, SCML2, MAPK11, DRD1, CADM3, FGF3, SLC46A2, ACAP3, APPL2,
COPS9, ANKZF1, THSD8, MERTK, EPOR, NPIPA3, NAA10, CENPV, VPS9D1, VSTM5, KDM5C, ZMYM2, AFG3L2, PGM3, DIPK1B, SALL3, CTNNAL1, CIB2, IDH3A, COL18A1, KHK, ASL, LIN9, NUDT1, MRM2,
TNNI3, FGFR1, MAFK, RNF228, DNAAF2, PRICKLE4, ALG12, ITM2C, ARHGAP6, IL17REL, BLMH, CHD7, ANKRD13D, FLYWCH2, PITPNM1, AGBL4, SAMD10, TMDD1, NEURL2, PRKCB, KMT5B, KLF15, ZNF641, WDR27, SHISA7,
RTL8B, GNA11, CCT6B, KLRG2, FOXE1, NALCN, PLEKHH3, SPNS1, XPO6, ACYP2, FASTK, SOWAHB, RFFL, IRGQ, CDK5R2, HSPE1-MOB4, PTPRT, FBXL13, SCRN1, PSTPIP2, GNAQ, MCUR1, PHF23, LOC102724560, UFSP1,
MAP3K21, KCNQ3, HOMER1, KIAA0753, TXNDC17, ZNF611, SKIL, ACBD6, ZNF703, GLIPR2, DUSP15, MAPKAPK2, PERM1, ZNF639, JAK1, DMWD, STRN3, PKDCC, NHSL3, FAM169A, NDN, SETD1B, PLPP1, S100A9, TTLL9,
PIP4K2A, STAC2, SCARF2, NUDT14, NDRG3, ZHX2, BNIP3, FOXO6, ADAM11, COPS3, DALRD3, SPNS2, RTN1, MCF2L2, VEGFB, LONP1, PRKAR2A, MAP6D1, TSPY2, CRHR1, ACTR3C, ANKMY2, CCDC93, RBFOX3, CTRB1,
GLIS1, ARHGEF17, MSI1, GTF2IRD2B, MRPL36, FAM78A, SORT1, OTUD7A, GSG1L, SALL1, CTDSP2, CTSD, SLC26A1, CD300LG, SPDYE10, DPH7, CALML5, KCNN4, GRIK3, GPNMB, PIWIL1, MYSM1, FAM47E-STBD1, DRC4, LRCH4,
SIAH2, DAGLA, RAI2, TRAF3, NKX6-3, CCDC187, CCDC69, SLC25A1, SLC15A1, TMEM179B, SFRP1, LRRC14B, ST14, PSD2, SETD2, MDGA1, RGL3, ZBTB45, FBXO21, ACO2, SHOX, STUB1, SUPT20HL2, B3GAT1, CD99,
CASTOR2, NETO2, TRPT1, ZBTB26, KIF17, SDF4, ZNHIT2, KRTAP5-11, CPEB1, PHF12, CBLN3, MAB21L4, ACP4, SLC25A37, TMEM151A, PLCXD1, CT45A5, RARRES1, QRICH2, USP3, H2BC4, NTHL1, ST6GALNAC4, PHYKPL, LMF2,
N4BP2L1, SMIM38, ARSA, FAM162B, CGREF1, LCNL1, HNRNPR, BRD7, GPRIN1, GTPBP3, ADAM8, POFUT2, KYAT1, SHB, CAPN15, MAPT, FAM89A, TGFBR3L, ZIC5, KIF1C, PTPRCAP, SLC12A2, RFWD3, TENT5C, B4GALT1,
FBXW9, NKX2-5, ABCD1, PLBD1, ATG2B, TUSC2, HAGH, CHAMP1, AP5B1, KCNK3, TBC1D16, HECTD3, SLC35D1, TMCO6, RASA3, EGLN3, ERFE, SYNJ2, CIZ1, MOGS, MYCBPAP, IFFO2, VDAC1, GGACT, BIN1,
ISCA2, ANKRD10, FAM20A, TMEM65, DENND1A, NUTM2E, CARMIL2, EEF1D, DGCR2, AIFM3, TP53BP2, TBXA2R, PROC, ZFYVE21, TMEM171, CYBA, FADS2, PLK3, HMGA1, FZD10, MAP3K14, ZNF747, TMCC1, HACD2, PLLP,
CELSR3, CABLES2, ZBTB21, CIMAP1D, UBQLN4, LRRN1, ROM1, REEP1, TIGD5, PIGZ, PIK3R1, GAD2, ACTA1, ZIM2, PEG3, WNK4, HECTD1, HHATL, CCDC71, MNX1, INPP5F, COL4A3, TRPC3, ZNF487, AIRE,
GPR156, OBP2B, EIF4E2, TBX6, PRAC1, DGLUCY, EPPK1, QTMAN, H1-5, SIX5, EBF4, ABHD3, GFI1, GCN1, SPIB, TMEM184A, PHGDH, CHRM1, RAP1GAP, IL20RA, SLC1A2, OAF, NTN5, MCM7, MMP11,
CIMAP1B, PROKR1, LGALS12, CLN3, GPR137B, PRKCD, OVOL1, A4GALT, SLC9A2, MYL9, AVPI1, SEMA6B, AXIN1, PABPN1L, TXN2, TLCD4-RWDD3, PCBD2, RNF149, ZSCAN29, SERGEF, SPATA2, ZNF787, KCTD9, WDR81, ATAD2B,
TMEM250, PTPN3, PALM2AKAP2, ST8SIA6, DIDO1, SH3GL1, TAF11L7, ELP2, PVALEF, GRB10, KEAP1, KCNB2, BLACAT1, SRPK3, ZNF239, CAMK2D, LIMD2, AKIRIN2, NRTN, FAM3A, ZFR, DUSP8, AK8, ARHGEF16, WDR97,
PLXNB3, PURB, TRNP1, EIF2AK4, SHCBP1L, MAGEA10, CDT1, SRSF7, ACADSB, CFAP90, KREMEN1, SLTM, KCNMA1, SURF4, ANO2, ACRBP, GLTP, STON2, KLF10, IGLL1, FKBP8, ZBTB44, SH3KBP1, REC114, FBXO31,
HBA2, SMC1B, UNC79, PTPN9, TMEM132D, PMPCA, ENTR1, NRAS, SYCE1, ZNF593, TRAK1, TTC9C, HNRNPUL2, SMAD6, UNC119B, EGLN1, DNASE1L2, NPRL2, CNTN4, ILKAP, WTIP, TTC9B, TRAM2, SRRM2, HMCN1,
GALNS, GGPS1, SPATA3, ADRA2C, NRP1, GFPT1, GNG4, KRTCAP3, DFFB, IGFBP7, TRIM45, KHSRP, PRICKLE2, CGB1, MIXL1, DEGS2, MFSD2A, CDK3, ARHGAP30, SLC25A13, CCNQ, UROC1, SOD2, LRRC37A3, ARMC12,
TET3, DCTD, ARHGAP4, SP3, ABCB6, HS3ST5, DNAJC13, PCED1A, SYT17, SLURP1, HRK, COPS7B, PPHLN1, YAF2, PTGR1, ATP5PD, EML1, MSL3, LGR6, LTK, MINDY4, CRTC3, FBN3, CCDC169-SOHLH2, DMRTC1,
ZNF7, RAB6B, ZNF777, POMGNT2, KMT2A, ADCY4, CEND1, ZNF83, PLIN5, RNF38, HBA1, RSPH6A, XYLT2, HOXA13, POFUT1, CCNL2, KCNQ5, ATP2C2, NYNRIN, GPR135, UNC119, MACF1, THAP7, UHRF2, SRPK1,
CAPZB, TAF5L, RMND5A, OGFRL1, PHAF1, MED13, EIF4G3, GNA13, CASKIN2, FBXO10, KCNH6, SNX5, DSC3, UBALD1, SLURP2, SIPA1L3, STK10, FN3K, HMGN1, ITGA5, MARCHF3, BSN, GBX2, GANAB, HIVEP3,
PLXNB2, ELAVL4, MICAL3, CYB5R1, ACTL10, FBXO5, FMO5, NDUFA2, ATP13A2, RAB12, LRP8, CTPS2, KANK4, UBE2J2, MEGF6, LAMA1, PPP1R3E, RGMA, ARHGAP19, ZNF142, ABLIM1, SNF8, HSPG2, TMED4, CT47B1,
CYP4V2, MEAF6, CD99L2, PIGQ, NHLRC4, MRPL34, GARIN5B, ANXA8L1, TCF7, POLGARF, ABHD14B, WNT7A, SUSD2, PNKP, BRD4, SERTAD3, SOX1, MYDGF, ELOA, TCF3, BCL2L1, GRAMD2A, ZNF322, FAXC, L1CAM,
CBLN4, MYO5B, GNG14, ENTPD4, LOXHD1, VASN, UBTD1, CAMK1D, NETO1, MAN1A2, CHAF1B, BAIAP3, KIF22, CLOCK, NRCAM, HHIP, DPYSL4, UBXN6, CRKL, AP3D1, THOC6, EXOSC6, ZNHIT1, DPEP2, FAM228A,
GRB2, IPMK, EPS8L3, BEGAIN, SEPTIN5, RGS19, OPRL1, THSD7B, LRRC26, GOT2, PDGFB, CRELD2, PTPRA, DOK6, ABHD17A, FAM174B, FADS6, INO80, RIMS3, PACS2, GPR143, SHROOM2, VEZF1, ADGRA3, ATP8B2,
FGF18, CADPS2, CTXN1, MEF2A, RACK1, TMEM115, RHOC, ZFP36L1, ZNF621, SLC5A6, PTRH1, VENTX, CPEB2, PEX10, PTK6, HERC4, CRYL1, AQP2, PGF, MRPL40, TMCC3, TMEM245, PCOLCE, SYNGR2, HDGFL3,
ALPL, FTMT, COX6A2, C1QTNF1, DDX19B, NTN1, TTLL10, PRSS50, NFAM1, XPNPEP3, IL15RA, ABLIM2, TMEM276, SCAF1, ABTB2, ATP8A1, ANGPTL2, TESMIN, SATB1, STK4, KIF13B, CDO1, HRH3, TUSC1, USP42,
RIPPLY3, MYO19, LMO1, EML5, EFHD2, EFNA3, MMD, PID1, NPC1, UBE2G1, STOX1, POLDIP2, VMA12, RECQL4, CLMP, NAT16, AGRN, PCBD1, RNF227, TRIB1, DPY19L3, NATD1, NUP43, PARP10, CEP76,
SLC7A3, KIF3A, ITSN2, GGA3, RNASEH2A, DOCK2, GDF7, MATCAP1, SLC7A1, NT5C, MYO5C, PADI4, EXOC3L4, POLRMT, ICA1, RNF24, SEC61A2, REEP4, LTO1, TSPAN32, RBPMS, ZSWIM6, SNX13, VAMP2, NCOR2,
JAKMIP1, EMC8, TMEM255B, PDLIM2, EVX2, HSD17B4, CCDC154, CDCA5, ZFPL1, MISP, SLC2A4, NFE2, COPZ1, TMEM9B, SH2D3C, DBNDD1, EGR1, SPTBN4, FRMD3, PHRF1, MTOR, ABCC5, MRPS6, MTHFD1L, ZSCAN2,
PRTFDC1, PRKCZ, ARHGEF40, PRRG3, MAD2L1BP, RIMBP3C, RIMBP3, MRPL23, GBX1, ARL8A, LINC02210-CRHR1, PRG2, ANKRD26, IGSF9B, FAM181B, SLC37A2, RNF212, ONECUT1, KREMEN2, PTPMT1, IRF2BP2, CD8B, ISG15, ZER1, SVIL,
LIG4, BAMBI, ACTRT2, PTPN18, MYO9B, IQUB, USP36, BIN2, CTSF, M1AP, BCKDHA, MYO15A, MRPL12, CAPN5, VOPP1, GFER, TRIM37, CDIPT, KLK6, PYROXD2, TSPAN14, RAPSN, TKT, SLC75A1, SGPP1,
METTL21A, RPS27L, SLC25A6, INSYN2A, GRPEL1, NOXO1, IFNAR2-IL10RB, SLCO4A1, PIANP, SGMS1, HAND1, COL6A6, PITRM1, LDB2, CCDC8, TRMT61A, GPCPD1, LATS1, WASF1, TMEM238, HSPA9, HYI, HES5, TUBB3, ATP8B3,
LRATD2, ZNF428, SH3GLB2, JMJD7-PLA2G4B, GPR137, TPM1, TACR1, RBMY1J, RBMY1B, SGCB, ISCA1, MCAM, MICB, KRABD3, WNT6, ERO1B, MAN1B1, ZNF181, HIBCH, PPP1R14C, AKAP8L, ARFGAP1, SLC6A18, VPS16, GPR20,
CD46, SHE, ZDHHC9, FAHD1, TEX38, RNF126, DNAJA2, SPRED3, GGN, FOXL2, HELZ2, ABL2, PANK3, TRIP6, SEMA5A, ZFAND3, OTUD4, BICD2, ATE1, DCAF5, SND1, PAEP, MAPK10, FREY1, PFN4,
DGKD, GSR, TMEM253, NFKBIA, PEDS1, RMDN3, LRFN4, PPA1, VSIG8, DNAJC11, C1D, LIN28A, MMP24, CATSPERQ, AEBP1, PKDREJ, MANF, SIGLEC5, LRRC20, NAT14, ENHO, GCC2, TIRAP, PDE4A, UBE2H,
ALKAL1, MRPS5, RREB1, FNDC11, MAN2C1, MTCL2, IGDCC4, TBX2, SFMBT1, TCFL5, GPR27, PPP1CC, PSME2, TRIM65, LIME1, R3HDM4, LCAT, NCBP3, XPNPEP1, FLNA, SLC35E4, NPAS2, MIB1, PANO1, DRD4,
PLXND1, H2AX, BOLA2B, PRR5-ARHGAP8, CTRB2, SF3A2, SBK1, NR1H2, ITGAE, SLBP, RNF103, GRIN3A, HPCAL4, ACTL6B, KCNK9, CPSF4, TBC1D9, ATP2B1, COL9A3, SYNGR1, CDC37, TWSG1, ZCCHC3, ZNF70, PHTF1,
SACK1H, UBE2N, AZIN2, MOXD1, TRIM73, PLXNC1, SNAI1, TMEM131, ZNF500, MYO5A, LCN9, SOX11, ASB1, TMED8, IRX5, HEMK1, CDC34, MAGEA9B, RAVER2, RNASE12, JMJD6, CTXND1, MIDN, MTG2, SNRPD2,
LRRC23, COMP, MCFD2, KIF25, DLGAP4, TMEM132C, CLCN7, DGKK, MYO1D, GATAD1, BGLAP, HGFAC, NME3, COL4A1, UPF3A, HS3ST6, SEPHS2, MOGAT3, NUP62, PMEPA1, PIP5K1C, AMMECR1L, TEX9, AKAP8, FBXO15,
RABL6, TKFC, EPB41L2, SLPI, NIBAN1, IGF1R, ADA, WDR86, NUAK1, PDGFA, INPP4B, FRYL, PTAFR, PALM, ARHGEF28, ELOVL1, BRAT1, WDSUB1, OSGIN1, NACAD, AGPAT2, GDPD5, AMIGO3, HOXC9, FGF22,
UGDH, KRTAP10-11, SBNO2, LCN6, ARHGDIA, GPR25, NEMP2, FNIP2, DMRTA2, TMEM82, ANAPC7, CYP51A1, RGCC, KLHL34, RLIM, OTOP1, TMED5, HGH1, LY6D, PDE6B, POLR1B, STAT3, NECAB3, YTHDF1, RPRML,
FOXO1, DNASE1L1, TMEM80, TANK, MRPS24, ADGRD2, RPS6KA1, ADNP2, TBX20, CROCC2, CHN1, CMTM7, TIMM44, PCID2, DSCAML1, ITGB1BP1, PLEKHJ1, DDX51, CHAD, THOC7, DNAJB14, NANOS2, GARRE1, CILP2, DYNLT4,
C1QTNF6, CLIC3, KCNK13, NKX1-2, TRIR, MLEC, KIF26B, PRRT1B, FERMT2, OTUD1, SBDS, MVD, BCL2L13, PANK1, STKLD1, TLN1, FNBP4, YWHAZ, SLC6A4, IQCB1, NUP188, DOLK, RAB35, TYSND1, UBA6,
ADAM19, RDX, KCNK7, SH3D19, PACSIN2, NOC4L, ST6GAL2, RNASEH2B, KRT74, CPEB3, RELL1, ZFP36, MZT2B, DRAM2, SH3PXD2B, LINS1, DENND1B, ARAP2, SYNCRIP, ZNF644, RCAN2, KIAA2013, RETREG3, YY1, ADGRG2,
IFITM5, HS6ST1, HOXA11, LDLR, GFOD1, DPP4, CCDC24, ARHGAP9, TMEM117, CRISPLD2, KLHDC7B, UXT, RRM2, SMIM1, ANKRD37, BHLHE40, POGZ, LZTS3, ANO10, PGAM5, UCHL5, ASTL, STAU2, LEP, LRFN1,
TAPBP, CLBA1, GATA5, KCNA3, ANKRD12, FAM107A, DNM1, FSCN1, ERN1, ZNF12, CGB2, ZBED4, MDP1, TAF9B, RAB6A, RAB11FIP4, TXNDC11, ANKRD50, ACAD9, EBF3, TRABD2B, ANKRD18B, ARHGEF3, NUDT16L1, MAU2
